Organism: Homo sapiens
Source: DisGeNET, curated associations
Class: Congenital Abnormality

Associated genes (5):
- ACTG1 (actin gamma 1): score 0.40; ORPHANET; 1 papers
- PAX6 (paired box 6): score 0.31; ORPHANET; 2 papers
- SALL2 (spalt like transcription factor 2): score 0.30; ORPHANET; 1 papers
- FZD5 (frizzled class receptor 5): score 0.30; ORPHANET; 1 papers
- ABCB6 (ATP binding cassette subfamily B member 6 (LAN blood group)): score 0.30; ORPHANET; 1 papers

Disease: Congenital coloboma of iris
UMLS: C0266551
